# primary ovarian insufficiency 3

Organism: Xenopus tropicalis
Source: Alliance of Genome Resources disease annotations
Evidence codes: IEA electronic annotation

A primary ovarian insufficiency characterized by the cessation of ovarian function before the age of 40 years, with amenorrhea, hypoestrogenism, and elevated serum gonadotropin concentrations that has material basis in heterozygous mutation in the FOXL2 gene on chromosome 3q22.

Associated genes (1):
- foxl2 (forkhead box L2): implicated via orthology, IEA based on FOXL2 (Hsa)

Identifier: DOID:0080860
Synonyms: POF3; premature ovarian failure 3
Parent terms: is a autosomal dominant disease; is a primary ovarian insufficiency
